Gene class: Progressive external ophthalmoplegia
Species: Homo sapiens
Database: Human Protein Atlas

Genes (13):
- DGUOK (deoxyguanosine kinase)
- DNA2 (DNA replication helicase/nuclease 2)
- MGME1 (mitochondrial genome maintenance exonuclease 1)
- POLG (DNA polymerase gamma, catalytic subunit)
- POLG2 (DNA polymerase gamma 2, accessory subunit)
- RNASEH1 (ribonuclease H1)
- RRM1 (ribonucleotide reductase catalytic subunit M1)
- RRM2B (ribonucleotide reductase regulatory TP53 inducible subunit M2B)
- SLC25A4 (solute carrier family 25 member 4)
- TK2 (thymidine kinase 2)
- TOP3A (DNA topoisomerase III alpha)
- TWNK (twinkle mtDNA helicase)
- TYMP (thymidine phosphorylase)
